Organism: Homo sapiens
Source: Orphanet rare diseases and associated genes

Associated genes (1):
- POLR2A (RNA polymerase II subunit A): disease-causing germline mutation(s), PMID:31353023

Disease: Developmental delay-white matter abnormalities-strabismus-recurrent respiratory tract infections syndrome
Identifier: ORPHA:708208
Parent terms: is a Other syndrome with a central nervous system malformation as a major feature; is a Multiple congenital anomalies/dysmorphic syndrome-intellectual disability; is a Genetic multiple congenital anomalies/dysmorphic syndrome-intellectual disability
